Organism: Homo sapiens
Source: Enrichr library Jensen COMPARTMENTS
Set type: proteins located in a subcellular compartment
Resource: http://compartments.jensenlab.org/

Genes (132):
HSD17B10, SPAG9, LSS, IGF1, SOX2, ENPP3, ADCY2, PTK2B, UCHL3, EPHX2, USF2, HPSE, HSD3B1, TET1, EIF3F, MYL12A, DPT, NUMA1, FGA, RASGRF1, GABPB1, FAM3B, CCIN, H4C6, STC1,
WASF1, FBL, ZP4, IGF2R, H4C15, ZP2, ACTB, TRIB1, ALYREF, CLNK, H4C3, RPN1, COIL, CDK1, AOC3, BIK, PLCZ1, PRSS27, H4C16, NPM1, TDG, AKAP13, RBM6, CRABP1, H4C5,
BCL2L10, H4C1, IFITM1, KIFC1, GSTA1, TRIB3, H4C9, UBTF, LIN28A, TSHB, DSC3, H4C8, MC2R, PAPOLB, DPY19L2, ZP1, OLFM1, NANOG, HSP90AB1, ZP3, WNT2, FASTK, MAPKAPK2, POTEF, KIF4A,
H4C13, RARRES2, FSHR, TPT1, FOXN1, TRIB2, TMSB4X, TET3, LPL, TPO, PFKP, H4C4, MYL12B, H4C2, PVR, CBARP, ACP3, MRPS2, CXCL6, H4C11, BMP15, GAPDH, TP53INP2, POLR1E, NPB,
OVGP1, BMPR1B, IZUMO1, SRSF2, CCNE2, DSC2, WBP2NL, PNMA2, STAU1, CBS, PPM1K, LCN8, LYPLA1, LINGO1, SOX9, ITGA2, KLF4, CAPZA3, H1-8, TAF1, PCNX1, CENPV, PPARGC1B, UBE2D2, H4C12,
RNF34, AMH, POU5F1, IL16, H4C14, ALDH1A3, SRSF6

Gene set: Ooplasm
